Organism: Homo sapiens
Source: miEAA, miRTarBase mature

microRNAs (13):
hsa-miR-181b-5p, hsa-miR-181a-5p, hsa-miR-153-5p, hsa-miR-4262, hsa-miR-376b-3p, hsa-miR-6867-3p, hsa-miR-629-3p, hsa-miR-376a-3p, hsa-miR-4713-5p, hsa-miR-181c-5p, hsa-miR-2681-5p, hsa-miR-296-3p, hsa-miR-181d-5p

microRNA set: ZNF266
